Set: omega6
Species: Homo sapiens
Database: Harmonizome dataset GeneRIF Biological Term Annotations
Set type: biological term
Association: gene-biological term associations from literature-supported statements describing functions of genes
Measurement: association by literature curation

Genes (11):
- FADS2 (fatty acid desaturase 2)
- PTGS2 (prostaglandin-endoperoxide synthase 2)
- APP (amyloid beta precursor protein)
- CRP (C-reactive protein)
- FADS1 (fatty acid desaturase 1)
- ABCB1 (ATP binding cassette subfamily B member 1)
- FADS3 (fatty acid desaturase 3)
- PLA2G4A (phospholipase A2 group IVA)
- LEP (leptin)
- ADIPOQ (adiponectin, C1Q and collagen domain containing)
- ALOX15 (arachidonate 15-lipoxygenase)
